PMC4122406-pone.0104158.s010.pdf-75-SOX14 SOX14
Homo sapiens, Enrichr library Rummagene transcription factors

Study: PMC4122406
Set type: gene sets mined from supplementary tables of open-access papers
Resource: https://rummagene.com/

Genes (36):
- SPACA3 (sperm acrosome associated 3)
- SPAM1 (sperm adhesion molecule 1)
- SOX8 (SRY-box transcription factor 8)
- SPDYA (speedy/RINGO cell cycle regulator family member A)
- SOX21 (SRY-box transcription factor 21)
- SPINK1 (serine peptidase inhibitor Kazal type 1)
- SPO11 (SPO11 initiator of meiotic double strand breaks)
- SPAG6 (sperm associated antigen 6)
- SPINK4 (serine peptidase inhibitor Kazal type 4)
- SPATA18 (spermatogenesis associated 18)
- SPART (spartin)
- SPAG17 (sperm associated antigen 17)
- SPRR1A (small proline rich protein 1A)
- SOX14 (SRY-box transcription factor 14)
- SPAG11B (sperm associated antigen 11B)
- SOX30 (SRY-box transcription factor 30)
- SPRR1B (small proline rich protein 1B)
- SPACA1 (sperm acrosome associated 1)
- SPINT2 (serine peptidase inhibitor, Kunitz type 2)
- SPINT1 (serine peptidase inhibitor, Kunitz type 1)
- SPDEF (SAM pointed domain containing ETS transcription factor)
- SPIC (Spi-C transcription factor)
- SP8 (Sp8 transcription factor)
- SPARC (secreted protein acidic and cysteine rich)
- SPATA6 (spermatogenesis associated 6)
- SUN5 (Sad1 and UNC84 domain containing 5)
- SPOCK2 (SPARC (osteonectin), cwcv and kazal like domains proteoglycan 2)
- SPATS1 (spermatogenesis associated serine rich 1)
- SPOCK1 (SPARC (osteonectin), cwcv and kazal like domains proteoglycan 1)
- SPINK7 (serine peptidase inhibitor Kazal type 7)
- SPATA16 (spermatogenesis associated 16)
- SP6 (Sp6 transcription factor)
- SPAG11A (sperm associated antigen 11A)
- SOX17 (SRY-box transcription factor 17)
- SOX2 (SRY-box transcription factor 2)
- SPACA4 (sperm acrosome associated 4)
